# lipid tube

Organism: Rattus norvegicus
Source: Gene Ontology annotations
Aspect: cellular component
Evidence codes: IEA electronic annotation; ISO sequence orthology; ISS sequence or structural similarity

A macromolecular complex that contains a tube of lipid surrounded by a protein coat.

Genes annotated directly (1):
- Bin1 (bridging integrator 1): part of, ISS; IEA; ISO

Identifier: GO:0060987
Parent terms: is a protein-lipid complex
